Organism: Homo sapiens
Source: KEA3, The Kinase Library library
Content: substrates predicted from peptide-array kinase motifs

Predicted substrates (873):
ABCB1, ABI1, ABL1, ABL2, ABLIM1, ABR, ACIN1, ADD1, ADD2, ADD3, ADRA1A, ADRB1, ADRB2, AFAP1L2, AFDN, AFF4, AGAP3, AHNAK, AICDA, AJM1, AKAP12, AKAP5, AKAP9, ALKBH5, ALPK3,
ANK3, ANKRD33B, ANKRD34A, APBB2, APC, APOBEC3B, APOBEC3G, APTX, ARAP2, ARAP3, ARHGAP11A, ARHGAP15, ARHGAP19, ARHGAP21, ARHGAP22, ARHGAP23, ARHGAP26, ARHGAP27, ARHGAP35, ARHGAP39, ARHGAP45, ARHGAP5, ARHGAP6, ARHGEF12, ARHGEF17,
ARHGEF18, ARHGEF2, ARHGEF7, ARID5B, ARK2N, ASAP3, ASH1L, ATAD2, ATF1, ATF7IP, ATOSB, ATP1A1, ATP2B1, ATP5IF1, ATR, ATRX, AURKB, AURKC, BAG6, BAHD1, BCL10, BCL9L, BCOR, BEST1, BICC1,
BICDL2, BLTP1, BLTP3A, BLVRA, BMAL1, BMPER, BNC1, BOD1L1, BRCA1, BRCA2, BRD1, BRWD1, BSN, BTK, C2CD5, CAAP1, CABLES1, CABLES2, CACNA1B, CACNA1C, CACNG2, CAMKK1, CAMKK2, CAPN2, CARD11,
CASP9, CAVIN2, CCAR2, CCDC80, CCDC88A, CCDC88B, CCDC91, CCND1, CCNY, CCNYL1, CCT3, CD22, CD74, CDC25A, CDC26, CDC27, CDC42BPA, CDC42EP1, CDC42EP4, CDC5L, CDCA2, CDK12, CDK13, CDK16, CDK17,
CDK9, CDKN1A, CDKN1B, CDR2L, CENPA, CENPF, CEP128, CEP131, CEP170, CEP170B, CEP250, CEP57, CEP89, CERK, CERT1, CFTR, CGN, CGNL1, CHD2, CHD8, CHEK2, CHERP, CHKB, CHN2, CHRM1,
CIBAR1, CIC, CLASP1, CLCN3, CLIP1, CLK1, CLK2, CLK3, CLK4, CNP, COBLL1, COPS7A, CPSF6, CRACDL, CREB1, CRK, CRYBG1, CTBP1, CTDP1, CTDSPL2, CTR9, CUX1, CWC22, CYS1, DAAM2,
DAB2IP, DAP3, DAPK1, DAPK3, DAPP1, DAXX, DCLRE1C, DDX20, DDX39A, DDX3X, DEF6, DENND2C, DENND4A, DENND6A, DEPDC5, DFFA, DGAT1, DGKZ, DHX36, DISP2, DLC1, DMAP1, DMXL1, DNPEP, DOCK11,
DOCK5, DOCK8, DONSON, DOP1A, DR1, DRD2, DRD3, DSN1, DSP, DST, DUOX1, DUSP7, DUSP9, DYNC1H1, DYNLRB1, EDC3, EGFR, EHBP1, EI24, EIF2B4, EIF4B, EMSY, EOMES, EP300, EP400,
EPB41, EPB41L2, EPB41L4A, EPPK1, ERBB2, ERBIN, ESR1, ESR2, EXOC2, EXOC3L4, EXPH5, EZH2, FAM171B, FARP2, FGD1, FHOD1, FHOD3, FKBP15, FLNB, FNIP1, FOXO1, FOXP1, FOXP3, FOXP4, FRMD4B,
FRMD8, FXYD1, GABRB1, GABRB3, GANAB, GAS2L1, GATA2, GATA3, GATA6, GEMIN2, GIT2, GNA13, GNA15, GOLGA3, GOLGA4, GPATCH2, GPATCH8, GPBP1, GPBP1L1, GPR15, GPR161, GPR174, GPR183, GPSM2, GRAMD1B,
GRIA1, GRIK1, GRIN1, GRIN2B, GRIPAP1, GRK7, GRM7, GTF3C2, GTSE1, GUCA1B, H2AX, H2BC3, HDAC6, HEATR3, HECTD4, HEXIM1, HIRA, HIVEP2, HK2, HMBOX1, HNF4A, HNRNPA0, HNRNPC, HNRNPCL1, HNRNPCL2,
HNRNPCL3, HNRNPCL4, HNRNPL, HNRNPU, HOXB6, HRH1, HSD17B11, HUWE1, IER2, IFI16, IFT54, IL1A, IL2RA, INCENP, INF2, IQGAP2, IRAG1, IRF2BP2, IRF2BPL, IRS1, IRS2, ISCU, ISYNA1, JAKMIP1, JAKMIP3,
JCAD, JMJD6, JPH2, JPT1, KCNA1, KCNH2, KCNJ16, KCNK3, KCNK5, KCNK9, KCNMB4, KCNN2, KCNN3, KCTD15, KCTD8, KDM1A, KDM3B, KDM5C, KIAA1614, KIDINS220, KIF19, KIF1C, KIF23, KIF27, KIF2A,
KIF2C, KIF4A, KLC1, KLC2, KLC4, KLHDC7B, KMT2A, KMT2D, KNL1, KPNA3, KPNA6, KRAS, KRCC1, KSR2, LARP1, LARP4B, LATS1, LATS2, LBR, LDB1, LEMD2, LHX3, LIMCH1, LIMD2, LIMK2,
LIN9, LIPE, LNX1, LPAR1, LRCH3, LRCH4, LRFN1, LRP2, LRRC4C, LRRC8A, LRRC8B, LSR, LURAP1, LYAR, LYL1, LYSMD3, LYST, MACF1, MAP1A, MAP1B, MAP3K11, MAP3K2, MAP4K1, MAP4K3, MAP4K4,
MAP7D1, MAP7D3, MAP9, MAPKAP1, MARCHF7, MARCKS, MARCKSL1, MARK3, MAST2, MAST3, MAST4, MATR3, MB21D2, MCF2L, MCOLN2, MDM2, MELK, MEPCE, METAP2, MEX3C, MFF, MGA, MICAL3, MICALL1, MIDEAS,
MIIP, MINK1, MKI67, MLLT3, MLPH, MLXIPL, MORC3, MPHOSPH8, MRPL17, MRTFA, MSANTD4, MTCL1, MTCL2, MTMR10, MTUS1, MVD, MYBPC3, MYG1, MYH7, MYO10, MYO18A, MYO1E, MYO1F, MYO3A, MYO9B,
MYOF, MYOM3, MZF1, MZT2A, MZT2B, NADK, NAV1, NAV2, NAV3, NCAPD3, NCAPH, NCF1, NCF4, NCOA6, NCOR1, NDRG2, NEB, NECTIN4, NEO1, NET1, NF1, NFE2L2, NGEF, NGFR, NHS,
NHSL3, NIFK, NIN, NKAP, NLRP3, NOP2, NOP56, NOS3, NR3C1, NSD2, NSMCE4A, NUCKS1, NUDC, NUFIP2, NUMB, NUMBL, OBSCN, OGT, OPRM1, ORAI1, OSBPL10, OSBPL11, OSTM1, P2RY2, PABIR1,
PABIR2, PACSIN2, PAGE2, PAK3, PALLD, PALM2AKAP2, PANK2, PAPOLG, PATJ, PBRM1, PCDH12, PCF11, PCM1, PCNX1, PDCD4, PDE11A, PDE3A, PDE3B, PDE4A, PDE4B, PDE4C, PDE4D, PDE7A, PDZD2, PELI1,
PFKFB2, PFKFB3, PFKM, PFKP, PHACTR2, PHACTR4, PHC2, PHF14, PHF2, PHF20, PHF3, PHKA1, PHKA2, PHLDB2, PHLPP2, PI4KA, PIANP, PIGB, PIK3AP1, PIK3R1, PIKFYVE, PIN1, PIP5K1C, PITPNM1, PKP1,
PLD1, PLEC, PLEK, PLEKHA3, PLEKHA5, PLIN1, PLIN5, PLK1, PLPP7, PLXNC1, PML, PNN, POU5F1, PPARGC1A, PPFIBP1, PPFIBP2, PPHLN1, PPIG, PPIP5K2, PPM1H, PPP1R12A, PPP1R12B, PPP1R12C, PPP1R13L, PPP1R1A,
PPP1R1B, PPP1R1C, PPP1R3G, PPP1R8, PPP2R5D, PPP4R4, PPP6R3, PRAM1, PRDM2, PREP, PRICKLE1, PRICKLE2, PRICKLE3, PRKAR1B, PRKD1, PRKD2, PRKD3, PRKDC, PRM1, PRM2, PRPF38B, PRR14L, PRR5, PRXL2B, PSEN1,
PTK2, PTPDC1, PTPN11, PTPN12, PTPN14, PTPN22, PYGO2, RAB11FIP1, RAB11FIP5, RAB25, RAB3GAP1, RABEP1, RACGAP1, RALA, RAP1B, RAP1GAP2, RAPGEF2, RAPH1, RARA, RARG, RASGRP2, RASSF1, RBBP6, RBM12, RBM12B,
RBM14, RBM15, RBM28, RBM34, RBM5, RBM8A, RCSD1, RECQL4, RELA, REM2, REV1, REV3L, RGCC, RGS18, RHBDF1, RHPN2, RIF1, RIMS1, RIMS2, RIMS3, RIN2, RIPK1, RIPOR2, RND3, RNF111,
RNF157, RNF19A, ROCK2, RPL13, RPL13A, RPL27A, RPL28, RPRD2, RPS6, RPS7, RPTOR, RRAD, RSBN1, RSF1, RSRC1, RUNDC3A, RUNX2, RUNX3, RYR2, S1PR1, SACK1B, SACK1H, SAMSN1, SARM1, SASH1,
SASH3, SAV1, SAXO6, SBSPON, SCAF1, SCAF11, SCML4, SCN5A, SCN8A, SEC23A, SELENON, SELL, SEMA6B, SENP2, SENP7, SETD1A, SETD2, SETMAR, SF1, SGTB, SH2B2, SH2B3, SH3PXD2A, SH3RF1, SH3RF3,
SHANK1, SHANK2, SHANK3, SHROOM3, SIPA1L3, SKP2, SLA, SLC14A2, SLC18B1, SLC20A1, SLC20A2, SLC45A4, SLC8A2, SLC8B1, SLC9A1, SLC9A3, SLK, SMARCAD1, SMC5, SON, SORBS2, SOX9, SP100, SPATA18, SPECC1L,
SPEG, SPG11, SPIRE2, SPN, SQSTM1, SRGAP2, SRRM1, SRRM2, SRSF1, SRSF10, SRSF12, SRSF2, SRSF3, SRSF4, SRSF5, SRSF6, SRSF7, SRSF9, SSH1, SSH2, SSH3, SSTR5, STAR, STARD13, STARD8,
STK11, STK39, STX5, STXBP5, SUCO, SUGP2, SUPT16H, SYMPK, SYN1, SYN2, SYN3, SYNE2, SYNE4, SYT6, SYTL1, SYTL2, TAB2, TACC2, TACSTD2, TAF15, TAGAP, TAL1, TAPT1, TASOR, TASOR2,
TATDN2, TBC1D1, TBC1D10B, TBC1D10C, TBC1D30, TBC1D4, TCAP, TCF20, TDRP, TERF2IP, TERT, TFAP2A, TFE3, TFEB, THRAP3, TIAM1, TICRR, TJP1, TKFC, TLK1, TLN1, TMC6, TMCC3, TMEM100, TMEM131,
TMEM169, TMEM200A, TMEM214, TMEM51, TMEM9B, TNFRSF11A, TNIK, TNNI3, TOP2A, TOR4A, TP53BP1, TP53RK, TPCN1, TPH1, TRA2A, TRA2B, TRAF6, TRAK1, TRAPPC10, TRAPPC14, TRIM17, TRIM65, TRMT5, TRPC1, TRPM2,
TRPS1, TRPV1, TTC14, TTF1, TULP4, TUT7, TWIST1, UBE2O, UBR5, UCK2, UCKL1, URI1, USP13, USP34, USP40, UTP20, UVSSA, VANGL1, VIPAS39, VPS50, VTI1B, VTN, WDR44, WDR62, WNK1,
WNK4, XAF1, YJU2B, YLPM1, YTHDC1, ZBTB44, ZC3H13, ZC3HAV1, ZCCHC17, ZDHHC5, ZFC3H1, ZFP36L2, ZFP90, ZMYM4, ZNF318, ZNF337, ZNF462, ZNF507, ZNF561, ZNF609, ZNF638, ZNF687, ZZEF1

Kinase: CAMK1G (calcium/calmodulin dependent protein kinase IG)
